GO term: prenylcysteine oxidase activity
Species: Danio rerio
Database: Gene Ontology annotations
Description: Catalysis of the reaction: S-prenyl-L-cysteine + O2 + H2O = a prenal + L-cysteine + H2O2.
Identifier: GO:0001735
Parent terms: is a oxidoreductase activity, acting on a sulfur group of donors, oxygen as acceptor
Aspect: molecular function
Evidence codes: IBA biological aspect of ancestor; IEA electronic annotation

Genes annotated directly (1):
- pcyox1l (prenylcysteine oxidase 1 like): enables, IEA; IBA
